Organism: Bos taurus
Source: Gene Ontology annotations
Aspect: biological process
Evidence codes: IBA biological aspect of ancestor; IEA electronic annotation; ISS sequence or structural similarity

Genes annotated directly (4):
- CLEC16A (C-type lectin domain containing 16A): involved in, IEA
- PHF23 (PHD finger protein 23): involved in, ISS; IBA; IEA
- TMEM39A (transmembrane protein 39A): involved in, ISS; IBA
- UBQLN4 (ubiquilin 4): involved in, IEA

GO term: negative regulation of autophagosome maturation
Any process that stops, prevents or reduces the frequency, rate or extent of autophagosome maturation.
Identifier: GO:1901097
Synonyms: down regulation of autophagic vacuole fusion; down regulation of autophagic vacuole maturation; down regulation of autophagosome maturation; down-regulation of autophagic vacuole fusion; down-regulation of autophagic vacuole maturation; down-regulation of autophagosome maturation
Parent terms: is a negative regulation of macroautophagy; is a negative regulation of protein-containing complex disassembly; is a regulation of autophagosome maturation
Regulates: negatively regulates autophagosome maturation
